Organism: Gallus gallus
Source: Gene Ontology annotations
Aspect: biological process
Evidence codes: IBA biological aspect of ancestor; IEA electronic annotation

Genes annotated directly (4):
- TJP2 (tight junction protein 2): involved in, IEA
- APOLD1 (apolipoprotein L domain containing 1): involved in, IEA
- A0A8V1AKK7: involved in, IBA
- TMIGD1 (transmembrane and immunoglobulin domain containing 1): involved in, IEA

Further genes annotated to more specific terms (25):
THEM4, BNIP3, BLOC1S2, VDAC2, BAK1, ACAA2, BCL2L1, LAPTM4A, PPIF, SPG7, BCL2, TMEM14A, SLC25A6, LRRK2, RHOT2, HIP1R, ATF2, MYLK3, LAPTM5, CKMT1B, A0A8V0YYX9, MUL1, NAIF1, SLC35F6, RHOT1

GO term: regulation of membrane permeability
Any process that modulates the frequency, rate or extent of the passage or uptake of molecules by a membrane.
Identifier: GO:0090559
Parent terms: is a regulation of biological quality
Child terms with annotated genes: regulation of mitochondrial membrane permeability (22); regulation of lysosomal membrane permeability (2); negative regulation of membrane permeability (5); positive regulation of membrane permeability (12)
